Gene list: TG(22:1(13Z)/24:0/20:3n6)
Species: Homo sapiens
Database: Harmonizome dataset HMDB Metabolites of Enzymes
Link: http://www.hmdb.ca/metabolites/HMDB51515
Set type: metabolite
Association: protein-metabolite associations by manual literature curation
Measurement: association by literature curation

Genes (34):
CEL, PNPLA4, CES1, APOA4, CETP, MTTP, SLC27A1, PNLIPRP1, LPL, LIPF, DGAT1, CD36, APOA5, MOGAT3, PNPLA3, CPT1B, LIPE, PNLIPRP2, CPT1A, APOE, APOA1, LIPA, CPT2, PLB1, APOB,
LIPC, APOC3, LIPG, MOGAT1, PNLIP, P4HB, DGAT2, MOGAT2, MGLL
